oxidoreductase activity, acting on the CH-NH2 group of donors, NAD or NADP as acceptor
Escherichia coli K-12, Gene Ontology annotations

Catalysis of an oxidation-reduction (redox) reaction in which a CH-NH2 group acts as a hydrogen or electron donor and reduces NAD+ or NADP.

Identifier: GO:0016639
Parent terms: is a oxidoreductase activity, acting on the CH-NH2 group of donors
Child terms with annotated genes: amino-acid dehydrogenase [NAD(P)+] activity (1)
Aspect: molecular function
Evidence codes: IEA electronic annotation

Genes annotated directly (1):
- gdhA (glutamate dehydrogenase): enables, IEA
